Organism: Arabidopsis thaliana
Source: Plant Cistrome DAP-seq (O'Malley et al. 2016)
Assay: DAP-seq on native, methylated leaf genomic DNA
Peaks: 114
Target rule: peak summit from 1,000 bp upstream to 200 bp downstream of the gene start

Genes with a peak near their start (21):
AT4G35820, TPK4, AT5G02950, ETFBETA, AT2G01023, AT2G18780, AT1G67180, ACS4, GRXC1, NDB4, EMB3144, AT5G07625, AT3G41979, AT3G22520, DI19, AT1G03106, AT4G01990, AT5G02940, AT3G41761, AT1G52342, AT5G07630

Regulon: AT1G63040 binding targets
Family: ND
Product: miscRNA
GEO sample: GSM1925610
